# increased cysteine synthase activity

Organism: Schizosaccharomyces pombe
Source: PomBase single-locus phenotype annotations

A molecular function phenotype in which the observed rate of cysteine synthase activity is increased.

Genes whose perturbation gives this phenotype (1):
- leu1 (3-isopropylmalate dehydrogenase): leu1- (unknown, Not assayed or wild type, Enzyme assay data) PMID:17482430

Identifier: FYPO:0002756
Parent terms: is a increased catalytic activity; is a abnormal cysteine synthase activity
